protein tyrosine kinase activator activity (GO:0030296)
Mus musculus, miEAA, GO Annotations indirect mature

microRNAs (53):
mmu-miR-546, mmu-miR-29a-3p, mmu-miR-340-5p, mmu-let-7b-5p, mmu-miR-96-3p, mmu-miR-201-5p, mmu-miR-301b-3p, mmu-miR-10b-5p, mmu-miR-466i-5p, mmu-miR-1934-5p, mmu-miR-466k, mmu-miR-709, mmu-miR-876-5p, mmu-miR-1955-5p, mmu-miR-19b-3p, mmu-miR-1896, mmu-miR-297a-5p, mmu-miR-10a-5p, mmu-miR-223-3p, mmu-miR-1a-3p, mmu-miR-30e-5p, mmu-miR-130a-3p, mmu-miR-142a-3p, mmu-miR-335-3p, mmu-miR-324-3p,
mmu-miR-1946a, mmu-miR-34b-5p, mmu-miR-24-3p, mmu-miR-3082-5p, mmu-miR-22-3p, mmu-miR-3089-5p, mmu-miR-329-3p, mmu-miR-706, mmu-miR-425-5p, mmu-miR-298-5p, mmu-miR-26a-5p, mmu-miR-378a-3p, mmu-miR-466q, mmu-miR-1195, mmu-miR-362-3p, mmu-miR-665-3p, mmu-miR-466d-5p, mmu-miR-296-3p, mmu-miR-149-5p, mmu-miR-15a-5p, mmu-miR-758-3p, mmu-miR-133a-3p, mmu-miR-3065-5p, mmu-miR-1199-5p, mmu-miR-804,
mmu-miR-7b-5p, mmu-miR-339-5p, mmu-miR-466l-5p
